short-rib thoracic dysplasia 6 with or without polydactyly
Homo sapiens, Rat Genome Database disease ontology annotations

An asphyxiating thoracic dystrophy that has material basis in homozygous mutation in the NEK1 gene on chromosome 4q33.

Identifier: DOID:0110092
Synonyms: Majewski syndrome; polydactyly with neonatal chondrodystrophy, type 2; polydactyly with neonatal chondrodystrophy, type II; short rib-polydactyly syndrome, type II; short rib-polydactyly syndrome, type IIA; SRPS2A
Parent terms: is a asphyxiating thoracic dystrophy; is a autosomal recessive disease
Evidence codes: IAGP association of genotype and phenotype

Genes annotated directly (11):
- AXIN2 (axin 2): IAGP from ClinVar PMID:25741868
- DYNC2H1 (dynein cytoplasmic 2 heavy chain 1): IAGP from ClinVar PMID:16199547; IAGP from ClinVar PMID:24183451; IAGP from ClinVar PMID:28492532
- DYNC2LI1 (dynein cytoplasmic 2 light intermediate chain 1): IAGP from ClinVar
- EVC (EvC ciliary complex subunit 1): IAGP from ClinVar PMID:10700184
- FUZ (fuzzy planar cell polarity protein): IAGP from ClinVar
- IFT172 (intraflagellar transport 172): IAGP from ClinVar PMID:24140113
- IFT54 (intraflagellar transport 54): IAGP from ClinVar
- IFT74 (intraflagellar transport 74): IAGP from ClinVar PMID:17576681
- NEK1 (NIMA related kinase 1): IAGP from ClinVar; IAGP from OMIM; IAGP from ClinVar PMID:16199547; 9 more
- TTC21B (tetratricopeptide repeat domain 21B): IAGP from ClinVar; IAGP from ClinVar PMID:18327258
- WDR35 (WD repeat domain 35): IAGP from ClinVar PMID:25741868
